GO term: regulation of amyloid-beta clearance
Species: Macaca mulatta
Database: Gene Ontology annotations
Description: Any process that modulates the frequency, rate or extent of amyloid-beta clearance.
Identifier: GO:1900221
Synonyms: regulation of beta-amyloid clearance
Parent terms: is a regulation of multicellular organismal process
Regulates: regulates amyloid-beta clearance
Child terms with annotated genes: negative regulation of amyloid-beta clearance (5); positive regulation of amyloid-beta clearance (3)
Aspect: biological process
Evidence codes: IEA electronic annotation

Genes annotated directly (2):
- APOE (apolipoprotein E): involved in, IEA
- CLU (clusterin): involved in, IEA

Further genes annotated to more specific terms (7):
LRPAP1 TREM2 SREBF2 ROCK1 HMGCR TNF IFNGR1
